GOBP_POSITIVE_REGULATION_OF_TRANSMEMBRANE_RECEPTOR_PROTEIN_SERINE_THREONINE_KINASE_SIGNALING_PATHWAY
Homo sapiens, MSigDB 2026.2.Hs, GO biological process

positive regulation of transmembrane receptor protein serine/threonine kinase signaling pathway

Exact source: GO:0090100

Members (101):
- ACVR1 (activin A receptor type 1)
- ACVR1B (activin A receptor type 1B)
- ACVR2A (activin A receptor type 2A)
- ACVR2B (activin A receptor type 2B)
- ACVRL1 (activin A receptor like type 1)
- ADISSP (adipose secreted signaling protein)
- AMH (anti-Mullerian hormone)
- ARK2C (arkadia (RNF111) C-terminal like ring finger ubiquitin ligase 2C)
- ATOH8 (atonal bHLH transcription factor 8)
- BMP10 (bone morphogenetic protein 10)
- BMP2 (bone morphogenetic protein 2)
- BMP4 (bone morphogenetic protein 4)
- BMP5 (bone morphogenetic protein 5)
- BMP6 (bone morphogenetic protein 6)
- BMP7 (bone morphogenetic protein 7)
- BMPER (BMP binding endothelial regulator)
- BMPR1A (bone morphogenetic protein receptor type 1A)
- BMPR2 (bone morphogenetic protein receptor type 2)
- CCN1 (cellular communication network factor 1)
- CDH5 (cadherin 5)
- CDKN1C (cyclin dependent kinase inhibitor 1C)
- CDKN2B (cyclin dependent kinase inhibitor 2B)
- CITED1 (Cbp/p300 interacting transactivator with ED-rich tail 1)
- CITED2 (Cbp/p300 interacting transactivator with ED-rich tail 2)
- CRB2 (crumbs cell polarity complex component 2)
- CREBBP (CREB binding lysine acetyltransferase)
- CSNK2B (casein kinase 2 beta)
- DAB2 (DAB adaptor protein 2)
- ELAPOR2 (endosome-lysosome associated apoptosis and autophagy regulator family member 2)
- ENG (endoglin)
- EP300 (EP300 lysine acetyltransferase)
- FBXL15 (F-box and leucine rich repeat protein 15)
- FERMT1 (FERM domain containing kindlin 1)
- FKBP8 (FKBP prolyl isomerase 8)
- FLCN (folliculin)
- FOXD1 (forkhead box D1)
- GATA4 (GATA binding protein 4)
- GDF11 (growth differentiation factor 11)
- GDF2 (growth differentiation factor 2)
- GDF5 (growth differentiation factor 5)
- GDF6 (growth differentiation factor 6)
- GDF7 (growth differentiation factor 7)
- GIPC1 (GIPC PDZ domain containing family member 1)
- GLCE (glucuronic acid epimerase)
- GOT1 (glutamic-oxaloacetic transaminase 1)
- HES5 (hes family bHLH transcription factor 5)
- HFE (homeostatic iron regulator)
- HIPK2 (homeodomain interacting protein kinase 2)
- HSP90AB1 (heat shock protein 90 alpha family class B member 1)
- ILK (integrin linked kinase)
- ING2 (inhibitor of growth family member 2)
- INHBA (inhibin subunit beta A)
- JAK2 (Janus kinase 2)
- KCP (kielin cysteine rich BMP regulator)
- KDR (kinase insert domain receptor)
- KIAA0319 (KIAA0319)
- LRG1 (leucine rich alpha-2-glycoprotein 1)
- MEN1 (menin 1)
- MIR140 (microRNA 140)
- MIR20A (microRNA 20a)
- MIR21 (microRNA 21)
- MIR30B (microRNA 30b)
- MYOCD (myocardin)
- NGLY1 (N-glycanase 1)
- NODAL (nodal growth differentiation factor)
- NOTCH1 (notch receptor 1)
- NRROS (negative regulator of reactive oxygen species)
- NUMA1 (nuclear mitotic apparatus protein 1)
- NUP93 (nucleoporin 93)
- PARP1 (poly(ADP-ribose) polymerase 1)
- PPP1R8 (protein phosphatase 1 regulatory subunit 8)
- PSG9 (pregnancy specific beta-1-glycoprotein 9)
- RBPJ (recombination signal binding protein for immunoglobulin kappa J region)
- RNF111 (ring finger protein 111)
- SCUBE3 (signal peptide, CUB domain and EGF like domain containing 3)
- SDCBP (syndecan binding protein)
- SH2B1 (SH2B adaptor protein 1)
- SLC2A10 (solute carrier family 2 member 10)
- SMAD2 (SMAD family member 2)
- SMAD3 (SMAD family member 3)
- SMAD4 (SMAD family member 4)
- SMAD5-AS1 (SMAD5 antisense RNA 1)
- SNW1 (SNW domain containing 1)
- SOX11 (SRY-box transcription factor 11)
- STK11 (serine/threonine kinase 11)
- SULF1 (sulfatase 1)
- TBX20 (T-box transcription factor 20)
- TGFB1 (transforming growth factor beta 1)
- TGFB1I1 (transforming growth factor beta 1 induced transcript 1)
- TGFB2 (transforming growth factor beta 2)
- TGFB3 (transforming growth factor beta 3)
- TGFBR1 (transforming growth factor beta receptor 1)
- TGFBR2 (transforming growth factor beta receptor 2)
- TGFBR3 (transforming growth factor beta receptor 3)
- THBS1 (thrombospondin 1)
- TSC22D1 (TSC22 domain family member 1)
- TTK (TTK protein kinase)
- TWSG1 (twisted gastrulation BMP signaling modulator 1)
- UBE2O (ubiquitin conjugating enzyme E2 O)
- ZEB2 (zinc finger E-box binding homeobox 2)
- ZNF423 (zinc finger protein 423)
